Phenotype: Thenar muscle weakness
Species: Homo sapiens
Database: Human Phenotype Ontology gene annotations
Identifier: HP:0003427
Parent terms: is a Hand muscle weakness

Genes with this phenotype in their diseases (5):
- BSCL2 (BSCL2 lipid droplet biogenesis associated, seipin): Distal hereditary motor neuropathy type 5 (ORPHA:139536, frequent); hereditary spastic paraplegia 17 (OMIM:270685)
- FLNC (filamin C): distal myopathy with posterior leg and anterior hand involvement (OMIM:614065)
- GARS1 (glycyl-tRNA synthetase 1): neuronopathy, distal hereditary motor, type 5A (OMIM:600794); Distal hereditary motor neuropathy type 5 (ORPHA:139536, frequent); Charcot-Marie-Tooth disease type 2D (OMIM:601472)
- PMP22 (peripheral myelin protein 22): Charcot-Marie-Tooth disease type 1E (OMIM:118300, 1/1)
- REEP1 (receptor accessory protein 1): Distal hereditary motor neuropathy type 5 (ORPHA:139536, frequent)
